GO term: synaptobrevin 2-SNAP-25-syntaxin-1a-complexin I complex
Species: Rattus norvegicus
Database: Gene Ontology annotations
Description: A SNARE complex that contains synaptobrevin 2 (VAMP2), SNAP-25, syntaxin 1a, and complexin I (or orthologs thereof).
Identifier: GO:0070032
Parent terms: is a SNARE complex
Aspect: cellular component
Evidence codes: IBA biological aspect of ancestor; IDA direct assay; IEA electronic annotation; ISO sequence orthology

Genes annotated directly (4):
- Cplx1 (complexin 1): part of, IDA PMID:7553862
- Snap25 (synaptosome associated protein 25): part of, IDA PMID:7553862; IBA; IEA; ISO
- Stx1a (syntaxin 1A): part of, IDA PMID:7553862
- Vamp2 (vesicle-associated membrane protein 2): part of, IDA PMID:7553862
